# negative regulation of GTPase activity (GO:0034260)

Organism: Homo sapiens
Source: miEAA, GO Annotations mature

microRNAs (2):
- hsa-miR-21-5p
- hsa-miR-223-3p
